# Charcot-Marie-Tooth Disease, Type 2A

Organism: Rattus norvegicus
Source: Rat Genome Database disease ontology annotations
Evidence codes: ISO sequence orthology

Genes annotated directly (1):
- Mfn2 (mitofusin 2): ISO PMID:15064763; ISO from ClinVar PMID:16043786

Further genes annotated to more specific terms (3):
Kif1b, Dhtkd1, Dgat2

Identifier: DOID:9008563
Synonyms: Charcot-Marie-Tooth disease, axonal, type 2A; Charcot-Marie-Tooth disease, neuronal, type 2A; hereditary motor and sensory neuropathy 2 A; HMSN IIA
Parent terms: is a Charcot-Marie-Tooth disease type 2
Child terms with annotated genes: Charcot-Marie-Tooth disease type 2A1 (2); Charcot-Marie-Tooth Disease Type 2A2 (2)
